response to temperature stimulus
Gallus gallus, Gene Ontology annotations

Any process that results in a change in state or activity of a cell or an organism (in terms of movement, secretion, enzyme production, gene expression, etc.) as a result of a temperature stimulus.

Identifier: GO:0009266
Synonyms: response to thermal stimulus
Parent terms: is a response to abiotic stimulus
Child terms with annotated genes: response to heat (48); response to cold (15); detection of temperature stimulus (6); cellular response to temperature stimulus (1)
Aspect: biological process
Evidence codes: IEA electronic annotation

Genes annotated directly (1):
- ACOT11 (acyl-CoA thioesterase 11): involved in, IEA

Further genes annotated to more specific terms (63):
TRPM2, IGF1, DHX36, EIF2AK3, HSPB1, CIDEA, DNAJA3, LOC425431, LRP11, HIKESHI, EIF2B5, HSF1, LOC395944, BAG3, HSP90AA1, ZNF516, TCIM, YWHAE, NR3C1, PDCD6, LOC107051134, EPHB1, HSP90AB1, CDK1, CRYAB,
RNF34, A0A8V0XAB0, IL6, HSF3, APPL2, TRPV1, A0A8V0XYT6, HSPB2, NUP160, CRYAA, BDNF, SUMO1, DNAJA1, HTRA2, DNAJA4, HSBP1, DNMT3A, NOS1, IER5, TRPV4, RBBP7, EIF2AK4, ANO1, HMOX1, DNAJA2,
HSPD1, PSIP1, DNAJB1, SCRN3, DNAJC3, TPR, SLU7, MTOR, GCLC, TRPA1, A0A8V0YN14, HSPA2, MMP24
